Gene list: fmr1
Species: Homo sapiens
Database: Harmonizome dataset GeneRIF Biological Term Annotations
Description: fragile X mental retardation 1. The protein encoded by this gene binds RNA and is associated with polysomes. The encoded protein may be involved in mRNA trafficking from the nucleus to the cytoplasm. A trinucleotide repeat (CGG) in the 5' UTR is normally found at 6-53 copies, but an expansion to 55-230 repeats is the cause of fragile X syndrome. Expansion of the trinucleotide repeat may also cause one form of premature ovarian failure (POF1). Multiple alternatively spliced transcript variants that encode different protein isoforms and which are located in different cellular locations have been described for this gene. [provided by RefSeq, May 2010] (NCBI Entrez Gene Database, 2332)
Set type: biological term
Association: gene-biological term associations from literature-supported statements describing functions of genes
Measurement: association by literature curation

Genes (17):
FMR1, BRCA1, TFAP2A, LMNA, AMH, AFF2, BRCA2, APP, FXR2, CRHR1, FXN, FXR1, CGGBP1, MECP2, ZBTB14, MIR221, CTCF
